Transcription factor: CENPBD1 (CENPB DNA-binding domain containing 1, pseudogene)
Species: Homo sapiens
Database: ChEA3 tissue library, upper GI
Content: genes co-expressed with the factor in samples of this tissue

Co-expressed genes (300):
HNRNPCP2, RP11-124L9.6, GUSBP9, RP11-373E16.1, ATG101, CD96, RPSAP29, UBE2D3P1, TIMM8BP2, RP11-436J20.1, PDE4DIPP4, RP13-15M17.1, CTD-2161E19.1, SDHAP3, MKRN3, RP11-382B18.5, ZNF239, RP11-977G19.10, YAP1, UBXN8, RP11-458F8.3, AC091633.2, RPL37P15, ZNF267, CTC-425K20.1,
MYOM2, LACTB, CCPG1, GOLGA8M, RCN1P2, TEN1, MLIP, AGAP10P, MRPL35P3, LBX1, HNRNPA3P3, SUGT1P3, MTATP6P29, CTD-2313N18.7, CHMP4A, PCBP2, AC008753.3, CKLF-CMTM1, LY6L, BP-2189O9.2, PARP1P2, GXYLT1P4, RP11-752G15.4, AC068831.11, PVALEF,
RP11-113K21.3, RPL29P23, BSN, CTC-312O10.2, YTHDF3, PFN1P10, DUXAP8, TRAJ53, PRAC2, IFNWP19, RP11-132M7.2, RP11-756A22.7, RNF2P1, NBPF7P, FAM91A3P, NDUFV2P1, BP-2171C21.2, RP11-343C2.9, RP11-440I14.4, RP11-428J1.2, RP11-73B2.6, RP11-723O4.3, SPTLC1P1, MALL, RBMY2CP,
RBMY2DP, NIPA2P1, GKN3P, RP11-231I13.2, RP11-262H14.11, AL450992.6, IGHE, RP11-265D19.6, TUBA3E, RP11-96A1.4, CYP4A26P, AC114737.3, C5orf67, RP11-1036E20.7, RP11-58C22.1, RP11-702H23.2, WHR1B, AC007272.3, SAA2-SAA4, CTD-2285G11.1, TUBA3D, RP11-403I13.9, CLDN34, SAA4, XXBAC-BPG32J3.20,
RBMY2BP, PPP1R2P1, RP11-807E13.2, RP11-645C24.4, ACOT6, RP11-392E22.5, NLRP3P1, RP11-274B21.13, PPP1R2P2, RP11-23J9.6, AC003958.1, KRT41P, AQP2, RP11-192N10.2, NBPF5P, AC093724.2, MT1DP, AC010642.2, RP11-369J21.13, RP11-193F5.4, TRBV27, RP11-690I21.3, RP11-1221G12.2, HHATL, RP11-15B24.3,
SPATA20P1, TSSK2, RP11-69H7.2, OR8B10P, RP11-84A14.6, RP11-141C7.5, SIGLEC22P, IFITM4P, AP005242.1, CATSPERZ, OR5BK1P, AC027682.1, PARP4P3, GPR79P, OR6E1P, KRTAP5-2, XXBAC-BPG181B23.6, OOSP1, TSSK1B, DPPA2P4, PDZK1P1, OR52V1P, AC010547.9, LDC1P, MT1CP,
BMS1P3, RP3-511B24.5, GRIFIN, RP11-404P21.9, RP11-55J15.2, NUP210P3, TMSB4XP6, OR1H1P, RP1-172N19.1, KCNK4, REG3G, RP11-885B4.2, TRGV2, AC096579.13, CH17-478G19.2, PGBD4P3, RP11-346M5.1, OR5BT1P, PCBP4, TRGV1, ANTXRLP1, MED28P7, ANTXRL, ZNF260, PHKG1P1,
RBMY2AP, UBE2L4, FRG2KP, CTD-2547E10.6, TP53TG3D, OVCA2, ANKRD20A17P, OR6F1, OR5BA1P, AC012501.3, LMO7DN, OR7E28P, PCBP2P1, ENPP7P4, IGKJ2, TRAJ54, AC018804.6, RP11-403P17.5, BMS1P21, RP11-119F19.4, CDRT15P1, DEFB109B, AC131097.4, UBE2Q2P11, RP11-65N13.6,
AC144568.4, RP11-402G3.5, FGL1, HPD, RP11-424E7.6, IGKJ1, RP11-12A20.11, AC007389.1, HNRNPA1P7, AP002884.2, RP11-303G3.6, SNX18P26, IMPA1P1, BMS1P7, HMGN2P47, RP11-157L3.6, KRT37, IGKV1D-33, RP11-50E11.2, RPL23AP1, RP11-495P10.10, RP13-228J13.10, MRPS6P2, OR8T1P, EIF4BP2,
AGAP13P, ADAM21, DDIT4L, AC073464.7, TRGV5, TPBGL, RP11-236F9.2, CYP4F25P, UMOD, AC055876.1, HCG22, FAM25BP, IGHGP, CTD-2575K13.6, VWFP1, RP11-402G3.3, RP11-553K23.2, FAM187B2P, MYOT, RP11-40C6.2, CDRT15, IGKJ4, GCSHP3, CEACAM20, SFTA3,
PSPC1P1, DRC11L, ENPP7P3, RP13-210D15.9, RP11-506K19.1, FAM90A12, RPSAP65, RP11-474N8.9, RAB40AL, RP11-119J18.1, UOX, SLC25A24P1, AKR1C8, CYP2G1P, RAB1B, AF001550.9, SPDYE18, AC004381.8, TRGV4, LBP, PRSS51, MYBPC1, RP11-100G15.12, RP5-1173I20.1, CPO,
KRT18P7, RP11-613H2.1, RP5-1065J22.4, RP3-465N24.5, PKD1L3, ST3GAL1P1, IGLVIVOR22-2, TRIM17, GAPDHS, HMGN2P27, MAGEB17, SLC6A21P, NUS1P2, RP1-274L7.4, RP13-210D15.4, ZNF705EP, CACNA1S, HMGN2P35, CPSF1P1, RP1-172H20.4, RP11-343C2.7, VENTXP6, ZBTB32, RP11-360O19.1, AC093063.2
